PMC10363146-41598 2023 38681 MOESM1 ESM.pdf-420-PKMYT1 PKMYT1
Homo sapiens, Enrichr library Rummagene kinases

Study: PMC10363146
Set type: gene sets mined from supplementary tables of open-access papers
Resource: https://rummagene.com/

Genes (24):
ADARB1 ARSK CCNB2 CRK EPS15L1 GALNTL6 GPATCH3 HSPA9 KLHL33 MTMR9 NIBAN2 PDLIM2 PEDS1 PEDS1-UBE2V1 PIK3R4 PRDM4 RAPGEF4 RGS17 SCAPER SLC26A11 SNAPC5 SORT1 SRXN1 UBE2D2
